Gene set: PLK4
Organism: Homo sapiens
Source: Harmonizome dataset KEA Substrates of Kinases
Set type: kinase
Association: substrate-kinase associations from low-throughput or high-throughput phosphoproteomics data
Measurement: association by data aggregation
polo-like kinase 4. This gene encodes a member of the polo family of serine/threonine protein kinases. The protein localizes to centrioles, complex microtubule-based structures found in centrosomes, and regulates centriole duplication during the cell cycle. Three alternatively spliced transcript variants that encode different protein isoforms have been found for this gene. [provided by RefSeq, Jun 2010] (NCBI Entrez Gene Database, 10733)
Link: http://www.ncbi.nlm.nih.gov/gene/10733

Genes (3):
PLK4, HAND1, CPAP
